Organism: Homo sapiens
Source: miEAA, NPInter mature

microRNAs (1):
hsa-miR-106a-3p

microRNA set: RP11-81N13.1
